Organism: Homo sapiens
Source: ChEA3, Enrichr query co-occurrence library
Content: the 300 genes that most often appear with the factor in gene lists submitted for enrichment analysis

Co-occurring genes (298):
CACNA1A, PCDH8, INSM1, LHFPL3, SLC6A2, LPAR1, CHD6, ONECUT2, CHGA, CADPS2, NEUROG2, CDK5R2, POU3F2, EBF3, ELAVL2, SCRT1, INA, NPTX2, EGR1, LHX2, S100G, CADPS, BCL11B, POU3F1, CELSR1,
SHOX2, VGF, CACNA2D3, CELF4, NEFM, EGR3, POU4F1, ESRRG, HHAT, BHLHE22, EGR2, NRN1, CHGB, TRPM2, PRMT8, BDNF, CRMP1, SPOCK1, SYT2, NPPC, OSER1, NCOA3, LOXL2, GABBR2, KCNC1,
PAX6, CPLX1, ASCL1, CDH22, STMN2, NR2F2, TMEM132E, NOL4, RUNX1T1, TAC1, PLPPR3, NMNAT2, SRRM4, MAFB, ANK1, PCSK2, LMO1, NRXN3, UNC5A, NR2F1, ISL1, RELN, PCSK1, KCNB1, KIRREL3,
ID4, DACH1, KCNMA1, GPR158, EGR4, POU4F2, NEUROD1, DMRTA2, SEZ6, CACNA1B, BCL11A, VSTM2A, LGALSL, NFIA, GRIK3, ABTB3, LHX5, SLIT2, NXPH1, CPLX2, CUX2, HOOK1, LGALS12, TRIM9, RORB,
LHX1, SLC12A5, BARHL1, MAPT, NRSN1, SNAP25, DLX2, NNAT, SCN3B, SLIT3, PTPRN2, ELAVL4, FZD9, AURKB, ATP2B4, DPP6, SYT1, RSPO2, BMP7, ALK, NRXN2, NR2E1, SOX11, PRPH, RBFOX1,
EFNA5, PAX5, NTN1, RET, EPHB1, NRXN1, CXCR4, DLX1, VSTM2L, TRIM67, FOS, FGF9, SYT7, SLC32A1, NEFL, NTRK2, PTP4A3, SATB2, CDH19, TINAGL1, SEZ6L, BSN, TRHDE, RIMS2, SATB1,
DLGAP3, EMX1, TCERG1L, ONECUT1, PROX1, IGSF21, CYP26B1, CYP26A1, CDK5R1, FGF12, RALYL, ST6GALNAC5, HS3ST2, CBLN1, KCNH4, FOXQ1, ADRA2A, LHX4, TOX2, TBR1, DDX11, LRRTM1, CELSR3, EBF1, FSTL4,
LHX3, DPYSL2, ANKS1B, HIC1, CDKN1A, GRM8, SLC35D3, DCC, CASZ1, CXCL10, KCNH7, HS6ST3, NELL2, NR4A2, PRDM16, SLC17A6, IRX3, ZBTB16, PCDHA@, MLF2, RAP1GAP2, EBF2, KCNK12, POU3F3, ATF3,
MN1, HOOK2, MYT1L, CARTPT, FEZF2, PAX2, PXDN, REEP1, CPAMD8, RORA, SP5, BHLHE40, SLC8A2, DLK1, TMEFF2, BRSK2, AP3B2, ADCY1, FOXG1, GRID1, ALDH1A3, ADM, MEGF11, UNC5B, RTN1,
MSX2, RASD1, GAD2, GREM1, HECA, MOCOS, ELMO1, GRM4, HES6, PTPRT, RPRM, PTPRU, PDGFRA, PRDM8, SALL1, SNAP91, CRABP1, NEFH, TLX3, TBX2, SIX3, RBFOX3, EYA2, GABRB3, LIN28B,
ERC2, RGS7, RIMS3, DPYSL5, NCAM1, PLXNC1, OLIG1, DNER, HRH3, RYR2, ADGRB1, OLIG2, SMIM29, CHST8, TOX, CALB1, MEIS1, MGAT5B, NPAS3, ECEL1, RAPGEF4, MRTFA, CHRNB2, CAMK2B, NRCAM,
KCNS2, SPTBN4, KIF26B, SCG2, SCRT2, GAD1, MECOM, RIMBP2, HEY2, NPTX1, ADGRV1, IRX1, SORCS1, LRP2, RTBDN, NHLH2, BARHL2, OPCML, CLSTN2, ISLR2, SSTR1, DLGAP1, NPAS4

Transcription factor: INSM2 (INSM transcriptional repressor 2)
